FAM83H-AS1 (IQ motif and ankyrin repeat containing 1)
Homo sapiens, LncTarD

Negatively regulated targets (1):
- CDKN1A (cyclin dependent kinase inhibitor 1A): Malignant glioma, epigenetic regulation, cell proliferation(+);cell cycle(+); PMID 29870057

Targets, other relation (1):
- EZH2 (enhancer of zeste 2 polycomb repressive complex 2 subunit): Malignant glioma, interact with protein, cell proliferation(+);cell cycle(+); PMID 29870057
